Organism: Canis lupus familiaris
Source: Gene Ontology annotations
Aspect: molecular function
Evidence codes: IEA electronic annotation

Genes annotated directly: enables, IEA (11):
- SLC44A5 (solute carrier family 44 member 5)
- SLC22A3 (solute carrier family 22 member 3)
- FLVCR2 (FLVCR heme transporter 2)
- SLC35F2 (solute carrier family 35 member F2)
- SLC5A7 (solute carrier family 5 member 7)
- SLC22A1 (solute carrier family 22 member 1)
- SLC44A2 (solute carrier family 44 member 2)
- FLVCR1
- SLC44A1 (solute carrier family 44 member 1)
- SLC25A48 (solute carrier family 25 member 48)
- SLC22A2 (solute carrier family 22 member 2)

GO term: choline transmembrane transporter activity
Enables the transfer of choline from one side of a membrane to the other. Choline (2-hydroxyethyltrimethylammonium) is an amino alcohol that occurs widely in living organisms as a constituent of certain types of phospholipids and in the neurotransmitter acetylcholine.
Identifier: GO:0015220
Synonyms: choline permease activity
Parent terms: is a transmembrane transporter activity
Child terms with annotated genes: choline:sodium symporter activity (1)
